spermatogenic failure 1
Homo sapiens, Rat Genome Database disease ontology annotations

A spermatogenic failure that is characterized by autosomal recessive inheritance of spermatogenic failure resulting from meiotic defects.

Identifier: DOID:0070188
Synonyms: oligochiasmatic infertility; oligochiasmic infertility; oligosynaptic infertility; SPGF1
Parent terms: is a spermatogenic failure
Evidence codes: IAGP association of genotype and phenotype

Genes annotated directly (3):
- ANK2 (ankyrin 2): IAGP from ClinVar
- NR5A1 (nuclear receptor subfamily 5 group A member 1): IAGP from ClinVar PMID:10369247; IAGP from ClinVar PMID:17656604; IAGP from ClinVar PMID:17694559; 4 more
- SYCP2 (synaptonemal complex protein 2): IAGP from ClinVar; IAGP from OMIM; IAGP from ClinVar PMID:25741868
